# atp1a2

Organism: Homo sapiens
Source: Harmonizome dataset GeneRIF Biological Term Annotations
Set type: biological term
Association: gene-biological term associations from literature-supported statements describing functions of genes
Measurement: association by literature curation

ATPase, Na+/K+ transporting, alpha 2 polypeptide. The protein encoded by this gene belongs to the family of P-type cation transport ATPases, and to the subfamily of Na+/K+ -ATPases. Na+/K+ -ATPase is an integral membrane protein responsible for establishing and maintaining the electrochemical gradients of Na and K ions across the plasma membrane. These gradients are essential for osmoregulation, for sodium-coupled transport of a variety of organic and inorganic molecules, and for electrical excitability of nerve and muscle. This enzyme is composed of two subunits, a large catalytic subunit (alpha) and a smaller glycoprotein subunit (beta). The catalytic subunit of Na+/K+ -ATPase is encoded by multiple genes. This gene encodes an alpha 2 subunit. Mutations in this gene result in familial basilar or hemiplegic migraines, and in a rare syndrome known as alternating hemiplegia of childhood. [provided by RefSeq, Oct 2008] (NCBI Entrez Gene Database, 477)

Genes (5):
- ADD1 (adducin 1)
- ATP1A2 (ATPase Na+/K+ transporting subunit alpha 2)
- CACNA1A (calcium voltage-gated channel subunit alpha1 A)
- PRRT2 (proline rich transmembrane protein 2)
- SCN1A (sodium voltage-gated channel alpha subunit 1)
